GOBP_PROTEIN_CONTAINING_COMPLEX_LOCALIZATION
Mus musculus, MSigDB 2026.2.Mm, GO biological process

protein-containing complex localization

Exact source: GO:0031503

Members (125):
Adam10, Adam22, Akap5, Akap6, Akap9, Akirin2, Ap3d1, Arhgap44, Birc5, C1ql2, C1ql3, Cacna2d2, Cacng2, Cacng3, Cacng7, Caly, Camk2a, Cep131, Cep72, Clstn1, Cnih3, Cplx1, Dag1, Dlg1, Dlg2,
Dlg3, Dlg4, Dnmt3b, Dzip1, Epb41l1, Epb41l3, Erbb2, Erbb4, Exoc4, Ezr, Fkbp4, Fxr1, Gabarap, Ghsr, Git1, Gnai1, Gpc4, Gpc6, Gphn, Gpr155, Gpsm2, Grin2a, Grip1, Grip2, Gripap1,
Gsk3b, Hras, Ipo9, Iqsec2, Kalrn, Kif17, Kif2c, Klhl21, Lgi1, Lhfpl4, Lmna, Lmnb1, Lmnb2, Lrrc7, Magi2, Map2k1, Mapk10, Mat2a, Mios, Mylk, Myo5b, Mzt1, Nacc2, Nbea, Ndc1,
Neto1, Neto2, Nptx1, Nptx2, Nptxr, Nrxn3, Nsg1, Nsg2, Ogt, Olfm1, Olfm2, Pcm1, Prkcz, Rab11a, Rab7, Rab8a, Ralb, Ralgapa2, Ralgapb, Ran, Rap1a, Rapgef4, Rapsn, Rcc2, Sacm1l,
Samtor, Scrib, Seh1l, Sgcd, Slc1a1, Smad7, Snap23, Snap47, Snapin, Snx27, Spag17, Stx3, Stx4a, Tmem108, Tnik, Traf6, Vamp2, Vamp4, Vps26b, Vps35, Vwc2, Washc5, Wasl, Wdr72, Zfp365
